Organism: Homo sapiens
Source: Enrichr library DisGeNET
Set type: genes associated with a disease
Resource: https://www.disgenet.org

Genes (12):
EED, EZH2, HDAC8, KMT2A, NIPBL, NSD1, RAD21, SETD5, SMC1A, SMC3, SUZ12, TRPS1

Gene set: Abnormally low-pitched voice
